synaptic transmission, cholinergic
Homo sapiens, Harmonizome dataset GO Biological Process Annotations 2025

The process of communication from a neuron to a target (neuron, muscle, or secretory cell) across a synapse using the neurotransmitter acetylcholine. (Gene Ontology, GO_0007271)

Link: http://amigo.geneontology.org/amigo/term/GO:0007271
Set type: biological process
Association: gene-biological process associations from curated gene annotations
Measurement: association by literature curation

Genes (19):
- ACHE (acetylcholinesterase (Yt blood group))
- APOE (apolipoprotein E)
- CHRNA1 (cholinergic receptor nicotinic alpha 1 subunit)
- CHRNA10 (cholinergic receptor nicotinic alpha 10 subunit)
- CHRNA2 (cholinergic receptor nicotinic alpha 2 subunit)
- CHRNA3 (cholinergic receptor nicotinic alpha 3 subunit)
- CHRNA4 (cholinergic receptor nicotinic alpha 4 subunit)
- CHRNA5 (cholinergic receptor nicotinic alpha 5 subunit)
- CHRNA6 (cholinergic receptor nicotinic alpha 6 subunit)
- CHRNB1 (cholinergic receptor nicotinic beta 1 subunit)
- CHRNB2 (cholinergic receptor nicotinic beta 2 subunit)
- CHRNB3 (cholinergic receptor nicotinic beta 3 subunit)
- CHRNB4 (cholinergic receptor nicotinic beta 4 subunit)
- CHRNE (cholinergic receptor nicotinic epsilon subunit)
- COLQ (collagen like tail subunit of asymmetric acetylcholinesterase)
- NQO1 (NAD(P)H quinone dehydrogenase 1)
- RAPSN (receptor associated protein of the synapse)
- RIC3 (RIC3 acetylcholine receptor chaperone)
- SLC5A7 (solute carrier family 5 member 7)
